terminal button organization (GO:0072553)
Drosophila melanogaster, FlyEnrichr library GO Biological Process GeneRIF Predicted zscore

Set type: genes predicted for the term from their co-expression with genes already linked to it

Genes (127):
Plc21C Shal Cadps slgA CaMKII Ten-a mGluR Cow Rh7 Hs3st-B tow Lis-1 cpo Ace eIF4EHP ths RhoGEF3 fwe Dop1R2 Nrx-1 Sxl Schip1 Lrp4 Dscam2 dlg1
nwk side sns aPKC 5-HT1A rut Octalpha2R Vha100-1 Tace brp Rbfox1 mei-P26 Hr3 pan lap unc-104 stmA Rbp CadN pHCl-1 beat-Ia Dop1R1 Pka-C1 Nep3 Atpalpha
tau AGO1 bchs pre-mod(mdg4)-AD Alk loqs Tob Cds repo Galphao Lar Dap160 cpx dnc qvr FMRFaR RhoGAPp190 Aplip1 Gfrl Nf1 CASK toy Pur-alpha rg mbl
sr Appl Ddc Pde6 sgg Ggamma1 fred Oamb chn TkR99D miple1 csw Nlg3 unc79 Lrrk Hs3st-A Syn TkR86C Sema1a jeb elav alphaSnap Khc-73 Rab3 shi
ICA69 Actbeta sNPF unc-13 2mit Syt4 rdgB Syt1 RabX4 nSyb Pvf3 cmpy Drep3 Rtnl1 futsch 5-HT2B Tusp Snap25 comt wit Sik2 Zyx robo3 Klp64D Nlg2
Sh Eph
